# mmu-miR-362-5p

Organism: Mus musculus
Source: Enrichr library miRTarBase 2017
Set type: experimentally supported targets of a microRNA
Resource: http://mirtarbase.mbc.nctu.edu.tw/

Genes (263):
Itgb1, Lsamp, Tmem38a, Pde8b, Pianp, Gad2, Dusp3, Fam91a1, Prpf4b, Nsd1, Cadm3, C5ORF51, Neto2, Zkscan1, Tmtc1, Rbm47, Pank3, Cramp1, Ppp1r3c, Pbrm1, Spag9, Slc15a2, Pygo2, Aldh3a2, Erc2,
Larp4, Pcdhac1, Kcnj5, Phf24, Rab1a, Cdh5, Adipor2, Clmp, Exoc6b, Ric3, Plekha1, Pnn, Hip1, Lgi1, Zmat3, Akt3, Mmd, Zfp704, Hnrnpa2b1, KIAA1549L, Opcml, Epas1, Fmo5, Adarb1, Map6d1,
Kif21a, Sstr4, Gmcl1, Dcun1d4, Atxn1l, Islr2, Abitram, Cit, Arrdc3, Slc27a2, Tcf7l2, Scamp3, Prr18, Wwc1, Tns1, Azin1, Xiap, Cnih4, Prkaca, LTO1, Kdelr2, F2r, Dennd4b, Git2, Kcnj4,
Myo6, Ifngr2, Gpm6b, Id2, Mtcl1, Ikzf5, Tor1aip2, Pofut1, Gart, Entpd5, Arfgap2, Celsr2, Chchd10, Camta1, Celf5, Loxl3, Luc7l3, Cpeb4, Rint1, C1ORF43, Maneal, Nr3c1, Spen, Map1a, Ank3,
Tenm3, Fam228a, Cfap36, Pgrmc1, Csnk1g3, Lonrf3, Oxct1, Acer3, Usp38, Snrpb2, Bmp2, Inip, Gxylt1, Caskin2, Alkbh5, Lnpep, Marchf6, Dram2, Chmp7, Acadsb, Cacna1e, Prkar1a, Elovl6, Pdgfra, Cxadr,
Pttg1ip, Kbtbd11, Ptprg, Rictor, Mecp2, Zfp12, Prkca, Rev3l, Srsf1, Ftsj1, Cct3, Kcnk6, Spin1, Mcf2l, Pcdh8, Picalm, Rapgef1, Akap7, Cplx2, N4bp1, Slc24a2, Suco, Dhcr24, Tmx3, Nacc2,
Slc35f3, Rnf103, Otud7b, Exoc1, Rgs5, Sema4f, Ube2e3, Tmem8b, M6pr, Nexmif, Wnk1, Igf1, Plp1, Abi2, Trip4, Tmub2, Pan3, Huwe1, Etnk1, Itm2c, Abhd13, Chl1, Slc48a1, Zfp608, Sh3bgrl,
Pacs2, Slc25a37, Xpr1, Sfxn5, Slc18a2, Pcsk6, Tomm70a, Msi2, Myo9a, Tenm2, Sox4, Atp6v1h, Fam171a1, Emp2, Hdx, Gdap1, Nr2c1, Atl2, Serpine2, Prkag2, Slc25a11, Npc2, Fam120a, Inpp4a, Ccar1,
Zxdc, Mtpn, Fat2, Cul1, Tmx4, Lims1, Adam19, Lgalsl, Crmp1, C8ORF46, Dctn4, Shroom2, Kcna1, Ncs1, Pdpk1, Mpv17l, Ctsz, Emc10, Rab8b, Bbs2, Gldc, Zfp28, Stxbp1, Cenpb, Ocrl,
Nova1, Arhgef26, Tia1, Rab6a, Cbx5, B3galt5, Ednrb, Rsf1, Mlec, Cdan1, Dbn1, Qpctl, Sv2a, Mllt3, Ahcyl2, Cldn12, Tmem130, Cflar, Amfr, Slc6a1, Cdc42se2, Hdac6, Tgs1, Gprin3, Clk4,
Rnf144a, Chsy1, Tapt1, Hcn1, Ptprj, Taok1, Ankrd12, Ppm1e, Arhgef9, Ccne2, Gpn1, Nipa1, Map2
